# ANKRD13C

Organism: Homo sapiens
Source: miEAA, NPInter mature

microRNAs (68):
- hsa-miR-106a-3p
- hsa-miR-526b-3p
- hsa-miR-519d-3p
- hsa-miR-136-3p
- hsa-miR-302b-3p
- hsa-miR-570-3p
- hsa-miR-889-3p
- hsa-miR-425-5p
- hsa-miR-520a-3p
- hsa-miR-1288-3p
- hsa-miR-885-3p
- hsa-miR-493-3p
- hsa-miR-520b-3p
- hsa-miR-181c-3p
- hsa-miR-6504-3p
- hsa-miR-520e-3p
- hsa-miR-5688
- hsa-miR-302a-3p
- hsa-miR-181d-5p
- hsa-miR-149-3p
- hsa-miR-302c-3p
- hsa-miR-4262
- hsa-miR-181b-5p
- hsa-miR-520d-5p
- hsa-miR-3125
- hsa-miR-374b-3p
- hsa-miR-4282
- hsa-miR-409-3p
- hsa-miR-99b-3p
- hsa-miR-99a-3p
- hsa-miR-3064-3p
- hsa-miR-208a-3p
- hsa-miR-376c-3p
- hsa-miR-20b-3p
- hsa-miR-181a-3p
- hsa-miR-374a-3p
- hsa-miR-520d-3p
- hsa-miR-520f-3p
- hsa-miR-1305
- hsa-miR-20a-3p
- hsa-miR-1272
- hsa-miR-369-3p
- hsa-miR-607
- hsa-miR-487b-3p
- hsa-miR-1284
- hsa-miR-591
- hsa-miR-208b-3p
- hsa-miR-520c-3p
- hsa-miR-520a-5p
- hsa-miR-499a-3p
- hsa-miR-4291
- hsa-miR-106b-3p
- hsa-miR-3115
- hsa-miR-302e
- hsa-miR-372-3p
- hsa-miR-373-3p
- hsa-miR-512-3p
- hsa-miR-29c-3p
- hsa-miR-302d-3p
- hsa-miR-3123
- hsa-miR-93-3p
- hsa-miR-493-5p
- hsa-miR-302f
- hsa-miR-543
- hsa-miR-495-3p
- hsa-miR-135b-5p
- hsa-miR-1290
- hsa-miR-17-3p
